# RP3-322I12.2

Organism: Homo sapiens
Source: miEAA, NPInter mature

microRNAs (1):
hsa-miR-106a-3p
